# replication fork (GO:0005657)

Organism: Homo sapiens
Source: miEAA, GO Annotations indirect mature

microRNAs (404):
hsa-let-7a-5p, hsa-let-7b-5p, hsa-let-7c-5p, hsa-let-7d-5p, hsa-let-7e-5p, hsa-let-7f-5p, hsa-let-7g-5p, hsa-let-7i-5p, hsa-miR-1-3p, hsa-miR-100-5p, hsa-miR-101-3p, hsa-miR-103a-3p, hsa-miR-107, hsa-miR-10a-5p, hsa-miR-10b-5p, hsa-miR-1183, hsa-miR-1200, hsa-miR-1226-5p, hsa-miR-1228-3p, hsa-miR-122b-3p, hsa-miR-124-3p, hsa-miR-1250-3p, hsa-miR-1251-3p, hsa-miR-1252-5p, hsa-miR-1262,
hsa-miR-127-3p, hsa-miR-1273h-5p, hsa-miR-1277-5p, hsa-miR-128-3p, hsa-miR-1285-3p, hsa-miR-1292-5p, hsa-miR-1295b-3p, hsa-miR-1295b-5p, hsa-miR-1296-3p, hsa-miR-1304-3p, hsa-miR-1304-5p, hsa-miR-1306-5p, hsa-miR-130b-5p, hsa-miR-1343-3p, hsa-miR-135a-5p, hsa-miR-135b-5p, hsa-miR-144-3p, hsa-miR-146a-5p, hsa-miR-146b-5p, hsa-miR-1470, hsa-miR-149-3p, hsa-miR-155-5p, hsa-miR-15a-5p, hsa-miR-16-1-3p, hsa-miR-16-5p,
hsa-miR-181b-5p, hsa-miR-1825, hsa-miR-1827, hsa-miR-183-5p, hsa-miR-185-5p, hsa-miR-186-5p, hsa-miR-187-3p, hsa-miR-18a-5p, hsa-miR-190a-3p, hsa-miR-191-5p, hsa-miR-1910-3p, hsa-miR-1912-3p, hsa-miR-1914-3p, hsa-miR-192-5p, hsa-miR-193b-3p, hsa-miR-1976, hsa-miR-205-5p, hsa-miR-2053, hsa-miR-20a-5p, hsa-miR-20b-3p, hsa-miR-21-3p, hsa-miR-21-5p, hsa-miR-210-3p, hsa-miR-2110, hsa-miR-212-5p,
hsa-miR-214-5p, hsa-miR-215-5p, hsa-miR-216a-3p, hsa-miR-216b-5p, hsa-miR-221-3p, hsa-miR-221-5p, hsa-miR-222-5p, hsa-miR-223-5p, hsa-miR-224-5p, hsa-miR-23a-5p, hsa-miR-23b-3p, hsa-miR-23b-5p, hsa-miR-24-3p, hsa-miR-26b-5p, hsa-miR-302c-3p, hsa-miR-302c-5p, hsa-miR-30a-5p, hsa-miR-30b-3p, hsa-miR-30b-5p, hsa-miR-30c-1-3p, hsa-miR-30c-2-3p, hsa-miR-3117-3p, hsa-miR-3122, hsa-miR-3124-3p, hsa-miR-3125,
hsa-miR-3128, hsa-miR-3129-3p, hsa-miR-3133, hsa-miR-3150b-3p, hsa-miR-3152-3p, hsa-miR-3169, hsa-miR-3173-3p, hsa-miR-3174, hsa-miR-3175, hsa-miR-3184-5p, hsa-miR-3185, hsa-miR-3187-3p, hsa-miR-3187-5p, hsa-miR-3189-3p, hsa-miR-3190-5p, hsa-miR-324-5p, hsa-miR-329-3p, hsa-miR-329-5p, hsa-miR-335-5p, hsa-miR-338-3p, hsa-miR-339-5p, hsa-miR-340-5p, hsa-miR-346, hsa-miR-34a-5p, hsa-miR-3617-3p,
hsa-miR-362-3p, hsa-miR-3622a-5p, hsa-miR-3662, hsa-miR-3664-5p, hsa-miR-3672, hsa-miR-3681-3p, hsa-miR-3686, hsa-miR-3689a-3p, hsa-miR-3689b-3p, hsa-miR-3689c, hsa-miR-373-3p, hsa-miR-374c-3p, hsa-miR-375-3p, hsa-miR-377-3p, hsa-miR-383-3p, hsa-miR-3913-5p, hsa-miR-3916, hsa-miR-3925-5p, hsa-miR-3926, hsa-miR-3927-3p, hsa-miR-3928-3p, hsa-miR-3929, hsa-miR-3941, hsa-miR-3942-5p, hsa-miR-410-3p,
hsa-miR-423-5p, hsa-miR-4257, hsa-miR-4269, hsa-miR-4271, hsa-miR-4279, hsa-miR-4282, hsa-miR-4284, hsa-miR-4306, hsa-miR-4307, hsa-miR-4310, hsa-miR-4311, hsa-miR-4324, hsa-miR-4423-3p, hsa-miR-4424, hsa-miR-4435, hsa-miR-4438, hsa-miR-4446-5p, hsa-miR-4458, hsa-miR-4464, hsa-miR-4469, hsa-miR-4470, hsa-miR-4476, hsa-miR-4478, hsa-miR-4481, hsa-miR-4484,
hsa-miR-4496, hsa-miR-4500, hsa-miR-4506, hsa-miR-450a-1-3p, hsa-miR-4510, hsa-miR-4514, hsa-miR-4524a-3p, hsa-miR-4533, hsa-miR-4633-3p, hsa-miR-4642, hsa-miR-4644, hsa-miR-4645-5p, hsa-miR-4649-3p, hsa-miR-4650-3p, hsa-miR-4651, hsa-miR-4667-3p, hsa-miR-4668-5p, hsa-miR-4673, hsa-miR-4689, hsa-miR-4692, hsa-miR-4701-3p, hsa-miR-4701-5p, hsa-miR-4703-5p, hsa-miR-4709-3p, hsa-miR-4710,
hsa-miR-4714-5p, hsa-miR-4715-3p, hsa-miR-4717-3p, hsa-miR-4720-5p, hsa-miR-4722-3p, hsa-miR-4722-5p, hsa-miR-4723-5p, hsa-miR-4725-3p, hsa-miR-4728-3p, hsa-miR-4728-5p, hsa-miR-4740-3p, hsa-miR-4745-5p, hsa-miR-4748, hsa-miR-4755-5p, hsa-miR-4757-5p, hsa-miR-4759, hsa-miR-4763-5p, hsa-miR-4768-3p, hsa-miR-4772-3p, hsa-miR-4778-5p, hsa-miR-4784, hsa-miR-4786-5p, hsa-miR-4799-3p, hsa-miR-484, hsa-miR-485-5p,
hsa-miR-491-3p, hsa-miR-491-5p, hsa-miR-495-3p, hsa-miR-498-5p, hsa-miR-5000-5p, hsa-miR-5002-5p, hsa-miR-5003-3p, hsa-miR-5006-3p, hsa-miR-500a-3p, hsa-miR-500b-3p, hsa-miR-5011-5p, hsa-miR-502-3p, hsa-miR-508-5p, hsa-miR-5089-3p, hsa-miR-5089-5p, hsa-miR-509-3p, hsa-miR-511-3p, hsa-miR-513c-5p, hsa-miR-514b-5p, hsa-miR-5189-5p, hsa-miR-5194, hsa-miR-5195-5p, hsa-miR-5197-3p, hsa-miR-5197-5p, hsa-miR-520d-5p,
hsa-miR-520f-3p, hsa-miR-524-5p, hsa-miR-542-3p, hsa-miR-544a, hsa-miR-544b, hsa-miR-548aa, hsa-miR-548ac, hsa-miR-548an, hsa-miR-548ap-3p, hsa-miR-548at-5p, hsa-miR-548az-5p, hsa-miR-548bb-3p, hsa-miR-548d-3p, hsa-miR-548h-3p, hsa-miR-548n, hsa-miR-548s, hsa-miR-548t-3p, hsa-miR-548t-5p, hsa-miR-548u, hsa-miR-548z, hsa-miR-550b-2-5p, hsa-miR-5571-3p, hsa-miR-5580-3p, hsa-miR-5580-5p, hsa-miR-5582-3p,
hsa-miR-5582-5p, hsa-miR-5583-5p, hsa-miR-5587-5p, hsa-miR-5588-5p, hsa-miR-5688, hsa-miR-569, hsa-miR-5698, hsa-miR-574-5p, hsa-miR-588, hsa-miR-592, hsa-miR-597-5p, hsa-miR-603, hsa-miR-6075, hsa-miR-6077, hsa-miR-6089, hsa-miR-612, hsa-miR-6127, hsa-miR-6129, hsa-miR-6130, hsa-miR-6133, hsa-miR-6134, hsa-miR-615-3p, hsa-miR-618, hsa-miR-619-5p, hsa-miR-636,
hsa-miR-642a-5p, hsa-miR-6500-5p, hsa-miR-6504-3p, hsa-miR-6506-5p, hsa-miR-6511a-5p, hsa-miR-6512-3p, hsa-miR-6512-5p, hsa-miR-6513-5p, hsa-miR-6514-3p, hsa-miR-660-3p, hsa-miR-661, hsa-miR-665, hsa-miR-6715b-5p, hsa-miR-6720-5p, hsa-miR-6727-3p, hsa-miR-6731-5p, hsa-miR-6734-5p, hsa-miR-6736-5p, hsa-miR-6738-5p, hsa-miR-6742-3p, hsa-miR-6744-3p, hsa-miR-6746-3p, hsa-miR-6747-3p, hsa-miR-6748-5p, hsa-miR-6749-3p,
hsa-miR-6752-3p, hsa-miR-6760-5p, hsa-miR-6768-3p, hsa-miR-6769a-5p, hsa-miR-6769b-5p, hsa-miR-6778-3p, hsa-miR-6779-3p, hsa-miR-6779-5p, hsa-miR-6780a-5p, hsa-miR-6780b-5p, hsa-miR-6783-3p, hsa-miR-6785-5p, hsa-miR-6788-5p, hsa-miR-6791-3p, hsa-miR-6795-5p, hsa-miR-6796-3p, hsa-miR-6799-5p, hsa-miR-6804-3p, hsa-miR-6808-5p, hsa-miR-6811-3p, hsa-miR-6829-3p, hsa-miR-6831-5p, hsa-miR-6834-5p, hsa-miR-6849-3p, hsa-miR-6852-5p,
hsa-miR-6858-5p, hsa-miR-6859-5p, hsa-miR-6860, hsa-miR-6864-3p, hsa-miR-6866-5p, hsa-miR-6867-5p, hsa-miR-6869-5p, hsa-miR-6870-5p, hsa-miR-6871-5p, hsa-miR-6873-5p, hsa-miR-6874-5p, hsa-miR-6876-5p, hsa-miR-6878-3p, hsa-miR-6883-5p, hsa-miR-6884-5p, hsa-miR-6887-5p, hsa-miR-6890-3p, hsa-miR-6891-5p, hsa-miR-6893-5p, hsa-miR-6894-5p, hsa-miR-7-1-3p, hsa-miR-7-2-3p, hsa-miR-7-5p, hsa-miR-7106-5p, hsa-miR-7111-5p,
hsa-miR-7151-3p, hsa-miR-7154-3p, hsa-miR-7157-5p, hsa-miR-7160-5p, hsa-miR-7161-5p, hsa-miR-765, hsa-miR-766-3p, hsa-miR-766-5p, hsa-miR-769-5p, hsa-miR-7847-3p, hsa-miR-7855-5p, hsa-miR-8066, hsa-miR-8073, hsa-miR-8083, hsa-miR-8084, hsa-miR-8085, hsa-miR-8087, hsa-miR-8485, hsa-miR-877-3p, hsa-miR-877-5p, hsa-miR-887-5p, hsa-miR-9-5p, hsa-miR-921, hsa-miR-939-3p, hsa-miR-940,
hsa-miR-98-5p, hsa-miR-99a-3p, hsa-miR-99a-5p, hsa-miR-99b-3p
